Relations of Homo sapiens PRLHR in curated interaction databases, through Pathway Commons

PRLHR interacts with GRIP1 (IntAct/BioGRID) [PMID 11641419]; GRIP2 (IntAct) [PMID 11641419]; PICK1 (IntAct/BioGRID/HPRD) [PMID 11641419]; PRLH (HPRD) [PMID 9607765]; SNTA1 (BioGRID) [PMID 15123239].